Balearica pavonina: curated Gene Ontology annotations
Source: UniProt-GOA
Evidence codes: ISS sequence or structural similarity

mitochondrial inner membrane (cellular component, GO:0005743)
- MT-CYB (Cytochrome b): located in, ISS
